# THEOPHYLLINE

Organism: Homo sapiens
Source: Probes & Drugs

Targets (30):
- PDE3B (phosphodiesterase 3B): biochemical pActivity 4.08
- LMNA (lamin A/C): biochemical pActivity 5.62
- PDE1A (phosphodiesterase 1A): biochemical pActivity 4.04
- ALPL (alkaline phosphatase, biomineralization associated): biochemical pActivity 4.09
- ADORA2A (adenosine A2a receptor): antagonist; biochemical pActivity 5.2; drug target
- PDE4B (phosphodiesterase 4B): inhibitor; biochemical pActivity 4.25; drug target
- RORC (RAR related orphan receptor C): biochemical pActivity 5.6
- TMIGD3 (transmembrane and immunoglobulin domain containing 3): cellular pActivity 4.06
- PDE3A (phosphodiesterase 3A): inhibitor
- PDE4C (phosphodiesterase 4C): inhibitor; biochemical pActivity 4.25; drug target
- PDE1B (phosphodiesterase 1B): biochemical pActivity 4.04
- ADORA1 (adenosine A1 receptor): antagonist; biochemical pActivity 5.2; drug target
- PARP1 (poly(ADP-ribose) polymerase 1): inhibitor
- PIK3CD (phosphatidylinositol-4,5-bisphosphate 3-kinase catalytic subunit delta): biochemical pActivity 4.12
- ADORA2B (adenosine A2b receptor): antagonist; biochemical pActivity 5.2; drug target
- HIF1A (hypoxia inducible factor 1 subunit alpha): biochemical pActivity 5.5
- P2RY2 (purinergic receptor P2Y2): biochemical pActivity 5.34
- LEF: biochemical pActivity 6.1
- REP: biochemical pActivity 4.0
- ADORA3 (adenosine A3 receptor): antagonist; biochemical pActivity 5.2; drug target
- NT5E (5'-nucleotidase ecto): inhibitor
- PDE4A (phosphodiesterase 4A): inhibitor; biochemical pActivity 4.25; drug target
- CPNE1 (copine 1): binding agent
- RIC3 (RIC3 acetylcholine receptor chaperone): modulator
- PDE5A (phosphodiesterase 5A): inhibitor
- HDAC2 (histone deacetylase 2): activator
- MAPT (microtubule associated protein tau): biochemical pActivity 5.1
- CYP1A2 (cytochrome P450 family 1 subfamily A member 2): biochemical pActivity 4.5
- FFP: biochemical pActivity 4.25
- PDE4D (phosphodiesterase 4D): inhibitor; biochemical pActivity 4.25; drug target
